Organism: Homo sapiens
Source: DisGeNET, all sources
Class: Acquired Abnormality

Score 0.1 to 0.3 (1):
TGFB1

Score below 0.1, mostly text-mined (184):
CCN2, SMAD2, DCN, SMN1, SMN2, MIR21, SMAD3, ACTB, IGF1, IL6, IL10, SMAD7, TNF, MMRN1, AKT1, COL1A1, EGF, ELN, FN1, HIF1A, IFNG, MMP2, PIK3CA, PTEN, PTN,
TGFB3, TP53, NREP, MIR145, ANXA5, BCL2, COL3A1, CYLD, FGF2, GDF9, IL1B, CXCL8, MC1R, MMP1, MMP9, SERPINE1, PIK3CB, PIK3CD, PIK3CG, PPARG, S100A12, CXCL12, SFRP2, TGFB1I1, TGFBR1,
TIMP1, MSC, ZEB2, COL18A1, MIR98, COL1A2-AS1, ADRB2, ADRB3, AGT, AGTR1, AGTR2, ARG1, ATM, CCND1, BMP7, DDR1, CALCA, CASP3, CD1A, CDKN1A, CDKN3, COX8A, CPOX, EDN1, MARK2,
F2R, F2RL1, FBP1, FGF13, CXCR3, HAS1, HMGB1, HOXB9, IFNA1, IFNA13, IGFBP3, IL4, IL15, IL17A, CXCL10, ITGA5, ITGB1, ITGB2, EIF6, KRT10, KRT14, LOX, LTBP2, LTBP3, LUM,
SMAD4, MDM4, MMP12, MMP13, MMP19, ABCC1, MSH3, MT-CO2, NOS3, OSM, PCNA, PLAU, POMC, PTGS2, PTK2, RAG2, RPE65, S100A8, CCL13, CX3CL1, TAT, ZEB1, TGFBI, TGFBR2, THBS4,
TIMP2, TNFAIP6, TPM3, TRPC3, UVRAG, VEGFA, VIM, CXCR4, GEMIN2, TP63, BECN1, TRADD, NR1I2, SCAF11, SLC33A1, NHERF2, COX5A, POSTN, CKAP4, SIRT1, BRD4, CSAD, SIRT7, GHRL, WNT4,
SLC52A1, DIABLO, SLC12A9, FKBP10, SLC52A2, SLC25A32, MAP1LC3A, PTPN5, PWAR1, LAMA1, MIR10A, MIR130A, MIR137, MIR143, MIR155, MIR181C, MIR185, MIR188, MIR192, MIR200B, MIR205, MIR22, MIR222, MIR29A, MIR31,
MIR494, MIR495, MIR519D, MIR486-1, MIR564, MIR663A, PGR-AS1, MIR6836, MTCO2P12

Disease: Cicatrix, Hypertrophic
UMLS: C0162810
